eltrombopag
Homo sapiens, Probes & Drugs

Targets (8):
- ABCG2 (ATP binding cassette subfamily G member 2 (JR blood group)): biochemical pActivity 5.51
- KCNH2 (potassium voltage-gated channel subfamily H member 2): biochemical pActivity 6.18
- METTL14 (methyltransferase 14, N6-adenosine-methyltransferase non-catalytic subunit): biochemical pActivity 5.34; cellular pActivity 5.44
- METTL3 (methyltransferase 3, N6-adenosine-methyltransferase complex catalytic subunit): biochemical pActivity 5.34; cellular pActivity 5.44
- MPL (MPL proto-oncogene, thrombopoietin receptor): agonist; biochemical pActivity 7.42; cellular pActivity 7.42; drug target
- SLCO1B1 (solute carrier organic anion transporter family member 1B1): cellular pActivity 4.83
- SLCO1B3 (solute carrier organic anion transporter family member 1B3): cellular pActivity 4.59
- SLCO2B1 (solute carrier organic anion transporter family member 2B1): cellular pActivity 5.07
